Organism: Homo sapiens
Source: Orphanet rare diseases and associated genes

Associated genes (1):
- ATP2C1 (ATPase secretory pathway Ca2+ transporting 1): disease-causing germline mutation(s), PMID:10615129

Disease: Hailey-Hailey disease
A rare, genetic, chronic epidermal disorder characterized by diffuse bilateral (or, rarely, localized segmental) erythematous plaques with blistering, erosions, maceration, and frequent secondary infection involving the flexural areas.
Identifier: ORPHA:2841
Parent terms: is a Genetic epidermal disorder; is a Other epidermal disorder
